Organism: Mus musculus
Source: singleCellBase
Tissue: Thymus

Markers, PMID 32709894 (2):
Epcam, CD45_

Cell type: Epithelial cells, Thymus
Subtypes: Thymic epithelial cells
Papers: Differential expression of tissue-restricted antigens among mTEC is associated with distinct autoreactive T cell fates
